Disease: acromicric dysplasia
Species: Xenopus laevis
Database: Alliance of Genome Resources disease annotations
Description: An osteochondrodysplasia characterized by autosomal dominant inheritance of severe short stature, short hands and feet, joint limitations, mild facial anomalies, skin thickening, and bone abnormalities including delayed bone age, cone-shaped epiphyses, shortened long tubular bones, and ovoid vertebral bodies that has material basis in heterozygous mutation in FBN1 on 15q21.1.
Identifier: DOID:0111243
Synonyms: ACMICD; acromicric skeletal dysplasia; geleophysic dwarfism
Parent terms: is a osteochondrodysplasia; is a Congenital Limb Deformities
Child terms with annotated genes: geleophysic dysplasia (6)
Evidence codes: IEA electronic annotation

Associated genes (2):
- fbn1.L (fibrillin 1 L homeolog): implicated via orthology, IEA based on FBN1 (Hsa)
- fbn1.S (fibrillin 1 S homeolog): implicated via orthology, IEA based on FBN1 (Hsa)

Further genes annotated to more specific terms (4):
adamtsl2.L, adamtsl2.S, ltbp3.L, ltbp3.S
